Phenotype: Abnormal central sensory function
Species: Homo sapiens
Database: Human Phenotype Ontology gene annotations
Description: An abnormality of sensation related to CNS function. Assuming the primary sensory modalities are intact and the patient is alert and cooperative, the presence of an abnormality of sensory function may indicate a lesion of a parietal cortex, the thalamocortical projections to the parietal cortex, or the spinal cord.
Identifier: HP:0011730
Synonyms: Abnormality of central sensory function
Parent terms: is a Abnormal nervous system physiology
Child terms with annotated genes: Agraphesthesia (1)

Genes with this phenotype in their diseases (12):
- AKT1 (AKT serine/threonine kinase 1): Meningioma (ORPHA:2495, occasional)
- BAP1 (BRCA1 associated deubiquitinase 1): Meningioma (ORPHA:2495, occasional)
- NF2 (NF2, moesin-ezrin-radixin like (MERLIN) tumor suppressor): Meningioma (ORPHA:2495, occasional)
- PDGFB (platelet derived growth factor subunit B): Meningioma (ORPHA:2495, occasional)
- PIK3CA (phosphatidylinositol-4,5-bisphosphate 3-kinase catalytic subunit alpha): Meningioma (ORPHA:2495, occasional)
- PRNP (prion protein (Kanno blood group)): Gerstmann-Straussler-Scheinker syndrome (ORPHA:356, frequent)
- SMARCB1 (SWI/SNF related BAF chromatin remodeling complex subunit B1): Meningioma (ORPHA:2495, occasional)
- SMARCE1 (SWI/SNF related BAF chromatin remodeling complex subunit E1): Meningioma (ORPHA:2495, occasional)
- SMO (smoothened, frizzled class receptor): Meningioma (ORPHA:2495, occasional)
- SUFU (SUFU negative regulator of hedgehog signaling): Meningioma (ORPHA:2495, occasional)
- TERT (telomerase reverse transcriptase): Meningioma (ORPHA:2495, occasional)
- TRAF7 (TNF receptor associated factor 7): Meningioma (ORPHA:2495, occasional)

Further genes annotated to more specific terms (1):
- ATP6AP2 (ATPase H+ transporting accessory protein 2)
